# TRMT1L

Organism: Homo sapiens
Source: Enrichr library BioPlex 2017
Set type: proteins that physically interact with the named protein or belong to its complex
Resource: http://bioplex.hms.harvard.edu/

Genes (11):
- FGF8 (fibroblast growth factor 8)
- HNRNPK (heterogeneous nuclear ribonucleoprotein K)
- HSPD1 (heat shock protein family D (Hsp60) member 1)
- MACROH2A2 (macroH2A.2 histone)
- MAPK14 (mitogen-activated protein kinase 14)
- MECP2 (methyl-CpG binding protein 2)
- PLEKHO1 (pleckstrin homology domain containing O1)
- RGS20 (regulator of G protein signaling 20)
- RPL18A (ribosomal protein L18a)
- ZNF692 (zinc finger protein 692)
- ZSCAN31 (zinc finger and SCAN domain containing 31)
